# PMC2685981__F3

Organism: Homo sapiens
Source: Harmonizome dataset PFOCR Pathway Figure Associations 2023
Set type: pathway

Gene Expression Profiling of Lymphoblasts from Autistic and Nonaffected Sib Pairs: Altered Pathways in Neuronal Development and Steroid Biosynthesis (Pathway Figure Optical Character Recognition, )

Genes (34):
- AKT1 (AKT serine/threonine kinase 1)
- BCL6 (BCL6 transcription repressor)
- CD28 (CD28 molecule)
- CD4 (CD4 molecule)
- CD81 (CD81 molecule)
- CD9 (CD9 molecule)
- CSF3 (colony stimulating factor 3)
- CXCR4 (C-X-C motif chemokine receptor 4)
- ENG (endoglin)
- ESR1 (estrogen receptor 1)
- FN1 (fibronectin 1)
- GATA3 (GATA binding protein 3)
- HGF (hepatocyte growth factor)
- HSPD1 (heat shock protein family D (Hsp60) member 1)
- ICAM1 (intercellular adhesion molecule 1)
- IL13 (interleukin 13)
- IL15 (interleukin 15)
- IL1B (interleukin 1 beta)
- IL4 (interleukin 4)
- IL5 (interleukin 5)
- IL6 (interleukin 6)
- MAPK14 (mitogen-activated protein kinase 14)
- NFKBIZ (NFKB inhibitor zeta)
- PF4 (platelet factor 4)
- POMC (proopiomelanocortin)
- PPARG (peroxisome proliferator activated receptor gamma)
- PTEN (phosphatase and tensin homolog)
- SCARB1 (scavenger receptor class B member 1)
- SHH (sonic hedgehog signaling molecule)
- SRC (SRC proto-oncogene, non-receptor tyrosine kinase)
- SRD5A1 (steroid 5 alpha-reductase 1)
- TGFA (transforming growth factor alpha)
- TGFB1 (transforming growth factor beta 1)
- TNFSF4 (TNF superfamily member 4)

Study: PMC2685981
Link: https://pfocr.wikipathways.org/figures/PMC2685981__F3.html
